Organism: Rattus norvegicus
Source: Alliance of Genome Resources disease annotations
Evidence codes: IEA electronic annotation

Associated genes (71):
- Calr (calreticulin): marker via orthology, IEA based on CALR (Hsa)
- Palld (palladin, cytoskeletal associated protein): marker via orthology, IEA based on PALLD (Hsa)
- Ace2 (angiotensin converting enzyme 2): marker via orthology, IEA based on ACE2 (Hsa)
- Thbs1 (thrombospondin 1): marker via orthology, IEA based on THBS1 (Hsa) | implicated via orthology, IEA based on THBS1 (Hsa)
- Mmp9 (matrix metallopeptidase 9): marker via orthology, IEA based on MMP9 (Hsa)
- Nme1 (NME/NM23 nucleoside diphosphate kinase 1): marker via orthology, IEA based on NME1 (Hsa)
- Anxa5 (annexin A5): marker via orthology, IEA based on ANXA5 (Hsa)
- Fscn1 (fascin actin-bundling protein 1): marker via orthology, IEA based on FSCN1 (Hsa)
- Smad4 (SMAD family member 4): marker via orthology, IEA based on SMAD4 (Hsa)
- Muc5b (mucin 5B, oligomeric mucus/gel-forming): marker via orthology, IEA based on MUC5B (Hsa)
- Cdk6 (cyclin-dependent kinase 6): implicated via orthology, IEA based on CDK6 (Hsa)
- Mgmt (O-6-methylguanine-DNA methyltransferase): marker via orthology, IEA based on MGMT (Hsa) | implicated via orthology, IEA based on MGMT (Hsa)
- Igf1r (insulin-like growth factor 1 receptor): marker via orthology, IEA based on IGF1R (Hsa)
- Muc5ac (mucin 5AC, oligomeric mucus/gel-forming): marker via orthology, IEA based on MUC5AC (Hsa)
- Gstp1 (glutathione S-transferase pi 1): marker via orthology, IEA based on GSTP1 (Hsa) | implicated via orthology, IEA based on GSTP1 (Hsa)
- Agr2 (anterior gradient 2, protein disulphide isomerase family member): marker via orthology, IEA based on AGR2 (Hsa)
- Adam8 (ADAM metallopeptidase domain 8): marker via orthology, IEA based on ADAM8 (Hsa)
- Mcm7 (minichromosome maintenance complex component 7): marker via orthology, IEA based on MCM7 (Hsa)
- Heatr1 (HEAT repeat containing 1): implicated via orthology, IEA based on HEATR1 (Hsa)
- Fgf2 (fibroblast growth factor 2): marker via orthology, IEA based on FGF2 (Hsa)
- Muc4 (mucin 4, cell surface associated): marker via orthology, IEA based on MUC4 (Hsa)
- Il4r (interleukin 4 receptor): marker via orthology, IEA based on IL4R (Hsa)
- Cckar (cholecystokinin A receptor): marker via orthology, IEA based on CCKAR (Hsa)
- Ntrk3 (neurotrophic receptor tyrosine kinase 3): marker via orthology, IEA based on NTRK3 (Hsa)
- Krt7 (keratin 7): marker via orthology, IEA based on KRT7 (Hsa)
- Anxa2 (annexin A2): marker via orthology, IEA based on ANXA2 (Hsa)
- Rnf2 (ring finger protein 2): marker via orthology, IEA based on RNF2 (Hsa)
- Tgfbr2 (transforming growth factor, beta receptor 2): marker via orthology, IEA based on TGFBR2 (Hsa)
- Cckbr (cholecystokinin B receptor): marker via orthology, IEA based on CCKBR (Hsa)
- Apoc1 (apolipoprotein C1): marker via orthology, IEA based on APOC1 (Hsa)
- Bmi1 (BMI1 proto-oncogene, polycomb ring finger): marker via orthology, IEA based on BMI1 (Hsa)
- Adam9 (ADAM metallopeptidase domain 9): marker via orthology, IEA based on ADAM9 (Hsa)
- Met (MET proto-oncogene, receptor tyrosine kinase): marker via orthology, IEA based on MET (Hsa)
- Faslg (Fas ligand): marker via orthology, IEA based on FASLG (Hsa)
- Serpina1 (serpin family A member 1): marker via orthology, IEA based on SERPINA1 (Hsa)
- L1cam (L1 cell adhesion molecule): marker via orthology, IEA based on L1CAM (Hsa)
- Kdm2b (lysine demethylase 2B): marker via orthology, IEA based on KDM2B (Hsa)
- Hdac1 (histone deacetylase 1): marker via orthology, IEA based on HDAC1 (Hsa)
- Hdac1l (histone deacetylase 1-like): marker via orthology, IEA based on HDAC1 (Hsa)
- Egf (epidermal growth factor): marker via orthology, IEA based on EGF (Hsa)
- Pax6 (paired box 6): marker via orthology, IEA based on PAX6 (Hsa)
- Mdm2 (MDM2 proto-oncogene): implicated via orthology, IEA based on MDM2 (Hsa) | marker via orthology, IEA based on MDM2 (Hsa)
- Cdkn1a (cyclin-dependent kinase inhibitor 1A): marker via orthology, IEA based on CDKN1A (Hsa)
- Dnmt3b (DNA methyltransferase 3 beta): marker via orthology, IEA based on DNMT3B (Hsa)
- Mmp2 (matrix metallopeptidase 2): marker via orthology, IEA based on MMP2 (Hsa)
- Muc3l1 (mucin 3 like 1): marker via orthology, IEA based on MUC3A (Hsa)
- Cldn4 (claudin 4): marker via orthology, IEA based on CLDN4 (Hsa)
- Pparg (peroxisome proliferator-activated receptor gamma): marker via orthology, IEA based on PPARG (Hsa)
- Men1 (menin 1): marker via orthology, IEA based on MEN1 (Hsa)
- Alb (albumin): marker via orthology, IEA based on ALB (Hsa)
- Muc1 (mucin 1, cell surface associated): marker via orthology, IEA based on MUC1 (Hsa) | implicated via orthology, IEA based on MUC1 (Hsa)
- Anxa8 (annexin A8): marker via orthology, IEA based on ANXA8 (Hsa)
- Ccnd1 (cyclin D1): marker via orthology, IEA based on CCND1 (Hsa)
- Mapk3 (mitogen activated protein kinase 3): implicated via orthology, IEA based on MAPK3 (Hsa)
- Tymp (thymidine phosphorylase): marker via orthology, IEA based on TYMP (Hsa)
- Cbx7 (chromobox 7): marker via orthology, IEA based on CBX7 (Hsa)
- Smo (smoothened, frizzled class receptor): implicated via orthology, IEA based on SMO (Hsa)
- Ins2 (insulin 2): marker via orthology, IEA based on INS (Hsa)
- Dnmt1 (DNA methyltransferase 1): marker via orthology, IEA based on DNMT1 (Hsa)
- Vhl (von Hippel-Lindau tumor suppressor): implicated via orthology, IEA based on VHL (Hsa)
- Tgfb1 (transforming growth factor, beta 1): marker via orthology, IEA based on TGFB1 (Hsa)
- Pms1 (PMS1 homolog 1, mismatch repair system component): implicated via orthology, IEA based on PMS1 (Hsa)
- Msln (mesothelin): implicated via orthology, IEA based on MSLN (Hsa) | marker via orthology, IEA based on MSLN (Hsa)
- Ins1 (insulin 1): marker via orthology, IEA based on INS (Hsa)
- Il4 (interleukin 4): implicated via orthology, IEA based on IL4 (Hsa)
- Rxra (retinoid X receptor alpha): marker via orthology, IEA based on RXRA (Hsa)
- Tsc2 (TSC complex subunit 2): marker via orthology, IEA based on TSC2 (Hsa)
- Muc3a (mucin 3A, cell surface associated): marker via orthology, IEA based on MUC3A (Hsa)
- Cd40 (CD40 molecule): implicated via orthology, IEA based on CD40 (Hsa)
- Tmprss3 (transmembrane serine protease 3): marker via orthology, IEA based on TMPRSS3 (Hsa)
- Ace (angiotensin I converting enzyme): marker via orthology, IEA based on ACE (Hsa)

Further genes annotated to more specific terms (39):
- Glipr2 (GLI pathogenesis-related 2)
- Hspa8-ps23 (heat shock protein family A (Hsp70) member 8, pseudogene 23)
- Akr7a2 (aldo-keto reductase family 7, member A2)
- Rala (RAS like proto-oncogene A)
- Hspa8 (heat shock protein family A (Hsp70) member 8)
- Cdk4 (cyclin-dependent kinase 4)
- Foxm1 (forkhead box M1)
- Tgfb2 (transforming growth factor, beta 2)
- Eif5a (eukaryotic translation initiation factor 5A)
- Rac1 (Rac family small GTPase 1)
- Mir155 (microRNA 155)
- Tp63 (tumor protein p63)
- Pik3r2 (phosphoinositide-3-kinase regulatory subunit 2)
- Smad2 (SMAD family member 2)
- Tp73 (tumor protein p73)
- Ccne2 (cyclin E2)
- Pik3cg (phosphatidylinositol-4,5-bisphosphate 3-kinase, catalytic subunit gamma)
- Mir494 (microRNA 494)
- Ptprm (protein tyrosine phosphatase, receptor type, M)
- Tp53 (tumor protein p53)
- Nras (NRAS proto-oncogene, GTPase)
- Ptprb (protein tyrosine phosphatase, receptor type, B)
- Hsc70-ps1 (heat shock cognate protein 70, pseudogene 1)
- Vnn1 (vanin 1)
- Cd59b (CD59b molecule)
- Kras (KRAS proto-oncogene, GTPase)
- S100a8 (S100 calcium binding protein A8)
- Pld1 (phospholipase D1)
- E2f1 (E2F transcription factor 1)
- Hrasl1 (HRas proto-oncogene, GTPase like 1)
- Fubp1 (far upstream element binding protein 1)
- Tgfbr1 (transforming growth factor, beta receptor 1)
- Hras (HRas proto-oncogene, GTPase)
- Tgfb3 (transforming growth factor, beta 3)
- Eif5a2 (eukaryotic translation initiation factor 5A2)
- Vegfd (vascular endothelial growth factor D)
- Ccne1 (cyclin E1)
- Got1 (glutamic-oxaloacetic transaminase 1)
- Cfhr2l1 (complement factor H-related 2-like 1)

Disease: pancreatic ductal carcinoma
A pancreatic carcinoma located in the pancreatic duct.
Identifier: DOID:3587
Synonyms: ductal carcinoma of the pancreas; duct cell carcinoma of the pancreas; malignant neoplasm of duct of Wirsung; Pancreas Duct-Cell Carcinoma; Pancreas Duct-Cell Carcinomas; pancreatic ductal carcinomas
Parent terms: is a pancreatic carcinoma; is a Ductal Carcinoma
Child terms with annotated genes: pancreatic ductal adenocarcinoma (44)
